Factor: Phf7 (PHD finger protein 7)
Species: Mus musculus
Database: ChIP-Atlas target genes
Method: ChIP-seq peaks within 1 kb of the transcription start site, averaged over public experiments; at most 1,000 genes are listed

Genes ranked by mean peak score (1000):
Gm9758, Pgk1, Dis3l2, Gm21190, Hjurp, A730008H23Rik, Rpl7l1, Qtrt2, Ccdc191, Ramac, Pwwp2a, Frs2, Slc25a3, Eif4h, Obi1, Kpna6, Rabl6, Epc2, Ankle2, Gm8127, Rps29, Pak2, Gm10778, Tbca, Spata33,
Dcun1d5, Chmp1a, Bloc1s4, Mtpn, Xab2, Smim14, Pet100, Eif4e2, Dhx40, Ccna1, Snrpb, Cfap410, Ppp6c, Scaf8, Cpeb4, Cep55, Anapc11, Alyref, Grin2d, Fnta, Ddx39b, Vps13d, Tomm7, Sptlc2, Pcm1,
Cgrrf1, Prrc2a, Phb2, Emg1, Trmt5, Slc38a6, Arf1, Akirin2, Eif3j2, Eif3j1, Asmt, Scrn3, Prpf8, Map4k1, Eif3k, Cirsr, Cct8, Speer4e2, Brf2, Srpk1, Prdm11, Ubr3, Slc18a1, Ppp1r37, Kctd3,
Atp6v1b2, Tecpr1, Smim12, Phf1, Otud3, Mtmr3, Bin3, Wdr62, Rhot1, Ambra1, Skic8, Vars1, Tbccd1, Strap, Selenos, Rcc1l, Ndufb5, Mrpl47, Dnajb11, Diaph1, D17H6S56E-5, Cenpe, 9430015G10Rik, Mtmr14, Pfdn5,
Eif3m, Wiz, Vps26a, Mrpl39, Med7, Lemd2, Potefam3a, Eif2d, Cpsf1, Acyp1, Pola2, Mcat, Llph, Tmx4, Rps3, Net1, Gmps, Ddx1, Cul2, Chtop, 4833439L19Rik, Pggt1b, Cox8a, Ift70b, Terf2,
Smc3, Rps7, Mrpl2, Klc4, Iqch, Aagab, Rptor, Psmd12, Mlycd, G3bp2, Fip1l1, Etaa1, Brsk1, Ssb, Slc30a5, Rps5, Capza2, Smpd4, Rnf20, Slc72a1, Rpl37a, Rpl24, Psmg2, Pcna, Hexim2,
Cep76, Arhgap11a, Tram1, Tmem198, Rab5c, Med27, Kif3b, Fbxw8, Chpf, Vps35l, Utp25, Tex2, Slc9a1, Rpl11, Poldip3, Mrpl19, Gtf2a2, Fem1b, Zranb1, Zfp637, Zbtb25, Ypel5, Stk17b, Rab18, Ppp1r12c,
Pdxdc1, Mpv17l, Marchf5, Cpeb3, Ccdc25, Rtraf, Prpf4, Cdc26, Arl4a, Abcf3, Zxdc, Zfp617, Wipi2, Tpgs1, Ppp2r1b, Gabarapl2, G3bp1, Ube3b, Ube2i, Tsg101, Rps26, Prkrip1, Prkab2, Ldah, Kctd10,
Dcaf10, Tmpo, Tmem175, Ppp6r3, Gak, Arl2bp, Arfgef1, Actr5, 2510039O18Rik, Zdhhc17, Zc3h6, Tra2a, Rbm5, Ppp1r2, Ppp1r14bl, Kcmf1, Herc1, Drc8, Dpf2, Ap3d1, Tut7, Ttc33, Gosr2, Tchp, Malt1,
Tsr3, Trim39, Rnf2, Recql, Ppp4r4, Nudc, Mtf2, Kti12, Jagn1, Golt1b, Gnptg, Eif1b, Ttc14, Tomm40, Timm22, Stom, Sf3b3, Rpl13, Rnf216, Pcmt1, Nrbp1, Mrpl44, Ints8, Eif3a, Dcp1b,
Cog4, Bspry, Bbs5, Zfp706, Thap4, Pes1, Nelfa, Ncstn, Hdgfl3, Gigyf2, Gatad2a, Esco1, Ddx20, Copa, Atg7, Atg4b, Xpot, Ube2l3, Rrp1, Rrm1, Rps3a1, Grsf1, Elof1, Ankrd28, Amz2,
Ttll5, Srsf6, Snrpa1, Pik3r3, Mrpl12, Erg28, Ints15, Dhx8, Cog3, Clcn3, Clasp2, Casd1, Spata31e2, Tent4b, Naa25, Naa11, Mtpap, Elmo2, Dpp9, Ythdf2, Rac1, Pfdn4, Nap1l1, Mapk8ip3, Bet1,
Zscan25, Zfr, Utp15, Ube2r2, Sbno1, Poc1a, Pdhb, Pcnp, Nup214, Mettl2, Iws1, Cttnbp2nl, Ankrd13c, Ankra2, Abi1, Zfp638, Yipf4, Rplp2, Pik3r4, Pfas, Pcif1, Odc1, Mllt1, Klhl24, Gjc1,
Eef2, Dnajc21, Ccnt2, Btbd7, Brd7, Wdr90, Sft2d1, Rrbp1, Rps20, Rpl38, Pwwp3a, Pigk, Pdcd2l, Patl1, Ncbp2, Lman2, Chd1l, Hapstr1, Ncbp2as2, Zfp746, Pdpk1, Parp1, Mib1, Mfap1b, Hnrnpc,
Frat1, Flywch1, Cpd, Cmc2, Cenpn, Atg4d, 1700066M21Rik, Usp34, Ubxn11, Txndc15, Tcp1, Sec23ip, Mrpl18, Mark3, Dnajc30, D8Ertd738e, Bud23, Arid4a, Wdr11, Traf5, Tpcn2, Skic2, Sgo2a, Psma2, Phf20l1,
Pdcl, Nelfe, Mrps11, Mrpl46, Mrpl32, Lsm1, Hdhd3, Dus1l, Dstyk, Bag4, Slc35f5, Slc35b1, Rpn2, Ptk2, Ptdss2, Ndufa12, Mroh8, Mbip, Kctd18, Cpt2, Aldh9a1, Zrsr2-ps1, Znfx1, U2af1, Trir,
Supt6, Snx17, Smn1, Sfpq, Sec63, Sdf2, Pithd1, Potefam3b, Fbxo21, Eif2b4, Dnajb9, Commd1, Zfp963, Vcp, Ubr5, Tmem143, Terb1, Syngr4, Srrm1, Sec62, Sec13, Rpl23, Pink1, Lig3, Hadhb,
Hadha, Fbxw11, Ccdc15, Ccdc112, Atp9b, Ttpal, Tcp10c, Tbc1d12, Sh3glb1, Rps17, Rnpc3, Rnf19a, Ppig, Mettl22, Ip6k1, Eif3e, Btaf1, Acad12, A430005L14Rik, Ttc27, Trappc8, Rbm27, Pex16, Nol12, Ndufs4,
Mtx2, Mterf1a, Mocs3, Mat2b, Dnaaf11, Fitm2, Dynlt1b, Dpm1, Cox5b, Atxn1l, Atad1, Traip, Tmem38b, Taok1, Sugt1, Spopl, Smim15, Otud1, Man2b2, Kif15, Khdrbs3, Gm3415, Fbxw9, Erlec1, Dus4l,
Cog5, Chordc1, Asb3, 4930449I24Rik, 1110059G10Rik, Zbtb17, Wwp2, Wdr37, Vma12, Strada, Snupn, Snf8, Sarnp, Poldip2, Ormdl2, Klhl12, Hnrnpm, Harbi1, Gtf2ird2, Fbxo22, Fam107b, Dhx9, Cdk7, Atg13, Wdr70,
Wdr18, Trub2, Afg2a, Smu1, Rtcb, Rsrc2, Rab7, Rab21, Poc5, Phtf1, Nudt6, Kntc1, Golga5, Cep72, B9d1, Arcn1, Wdr53, Wdr20, Upf1, Trabd, Sac3d1, Rpl39l, Rnf185, Rnaseh1, Polr1e,
Fbxo45, Eapp, Dot1l, Dnah14, A930007A09Rik, Uqcrh, Sys1, Sugp1, Stim1, Slc11a2, Rbbp5, Rab5a, Psmc3, Pop4, Pnn, Pebp1, Oser1, Noc4l, Mau2, Trappc14, Lrrc41, Lin9, Klhl25, Kctd2, Fam133b,
Exosc5, Ddx51, Cyth2, Cnbp, Bckdha, Bbs7, Atr, Atp5pd, Alkbh3, 1810055G02Rik, 1700065D16Rik, Zkscan17, Zkscan1, Zfp974, Zbtb6, Virma, Ttc28, Spsb3, Rpl31, Rock1, Rchy1, Rabgap1, Ptbp2, Nubp2, Nphp4,
Mrpl20, Mbd1, Kcnab2, Ift88, Efr3a, Dcaf7, D030056L22Rik, Cyth1, Cox5a, Ccdc88a, Actr10, Zcchc17, Xpo6, Tsn, Snrnp40, Sf3b6, Med13, Hyou1, Dnajc9, Ccdc90b, Atp13a3, Zwilch, Zfp672, Sugct, Slc35a3,
Rpl4, Rexo5, Rasal2, Ppp3cc, Polg, Pknox1, Pkn2, Msra, Mplkip, Mettl9, Khdc4, Herc2, Eri2, Epc1, Dlat, Cnot10, Clgn, Cep63, Bmpr2, Birc6, Anapc13, Znhit6, Zmynd19, Zfand5, Wdr76,
Wdhd1, Supt5, Socs4, Sfswap, Sacm1l, Rnls, Rnf169, Pdk3, Naa40, Mfap1a, Map3k4, Irak1bp1, Foxk1, Eif4a3, Ccdc174, Ankrd42, Aasdh, Cep15, Zfp523, Ttc21a, Tpt1, Stxbp4, Sephs1, Rpn1, Rnps1,
Reep2, Rb1cc1, Rad51ap1, LTO1, Gorasp1, Dpp8, Ferry3, Cox11, Clta, C330018D20Rik, Baz1b, Arglu1, Ankmy1, Zfp654, Zfp251, Ythdf1, Ube2g2, Timm44, Taf4b, Suco, Sqstm1, Spg7, Rps23, Psmb4, Prkacb,
Nek9, Lrch3, Larp4b, Fancl, Ergic2, Dync1i2, Drg1, Dennd5b, Creb1, Clk1, Cggbp1, Cdca4, Btbd1, Bphl, Zfp622, Tut4, Tgfbrap1, Stt3a, Spast, Slc25a33, Parl, Otub1, Mad2l2, Kif1b, Ipo7,
Ift81, Eif3c, Dync2h1, Dmxl1, Cdk10, Cd320, Ccny, Ccdc142, Atmin, Atf6, Api5, AI597479, Zfp39, Zfp367, Vezf1, Tmem165, Tcerg1, Spo11, Slc25a26, Sae1, Rps9, Rab14, Ppil4, Paqr3, Mto1,
Mrps23, Mphosph10, Mier1, Mcee, Klhdc10, Far1, Dido1, Becn1, 4933412E24Rik, Zfp598, Wdr25, Wdr19, Wars1, Odad4, Tmem183a, Rps12, Rab5if, Psmd9, Pdik1l, Nsfl1c, Ndufs2, Mydgf, Lipo3, Hsp90aa1, Gm21083,
Glipr1l1, Fam32a, Catsperg2, Zfp644, Zc3h10, Vmp1, Tnrc6c, Tmem39a, Timm23, Dynlt2b, Spata4, Slf1, Slc30a9, Septin7, Sec16a, Ruvbl1, Rbm22, Rab11a, Ptrh2, Parg, Pank2, Palb2, Paf1, Nufip1, Nmd3,
Ndufv2, Ndfip1, Med29, Med17, Gpalpp1, Ep300, Dctn5, Cox7b2, Casc3, Atf4, Abl2, 2210408I21Rik, Vipas39, Tmem216, Szt2, Sart3, Rbl1, Ran, Pcnx4, Med8, Luc7l, Iscu, Eif3f, Dr1, Dnaaf4,
Ddx47, Ccdc43, Ahsa1, Zfp511, Uqcrb, Ubac2, Tubgcp2, Trim44, Tmed5, Tm9sf4, Snx3, Snrpc, Rtn4, Rps6, Rps19, Rps14, Rpl34-ps1, Rpl34, Rpl26, Rnf115, Rlf, Rab2a, Polr3c, Polk, Pmpcb,
Saxo6, Ramacl, Gcc2, Dhx16, D5Ertd579e, Chchd5, Cert1, Ccdc18, Anln, Ankfy1, Aen, Matcap2, Stk40, Stk36, Stk35, Sphk2, Rpl5, Rpl27, Rpl18, Rnf25, Puf60, Ppp2ca, Otud6b, Mrpl9, Mief1,
Matr3, L3mbtl2, Hnrnpa0, Hars2, Hars1, Fam117b, Clptm1l, Ccdc50, Zfp593, Vkorc1l1, Srp14, Sft2d3, Senp1, Scand1, Pgam5, Pfkm, Osbpl9, Nup155, Nop2, Ippk, Hsf2bp, Herc4, H3f3b, Elf2, E2f4,
Dhx33, Czib, Cnbd2, Chuk, Bmpr1a, Bard1, Zkscan3, Zfp943, Zfp942, Yipf5, Vamp2, Urb1, Ttll11, Ttc13, Tomm70a, Tmem50b, Szrd1, Scyl2, Rpap2, Rbm33, Pdcd11, Ostc, Mtmr10, Mkrn1, Hif1an,
Gosr1, Glmn, Dennd1b, Dctn2, Dazap1, Cul5, Copz1, Ccnl2, Cab39, Atp5mk, Atp5mf, Asnsd1, Asdurf, Arv1, Arhgap17, Vps4a, Stxbp5, Strn3, Snrnp48, Smc2, Rpe, Rhbdd1, Nipa2, Ndc80, Myl12a,
Mrm3, Mkln1, Khdrbs1, Glod4, Eif4g3, Denr, Copb1, BC031181, Ap4s1, 2310057M21Rik, Sanbr, Zfp655, Tyw5, Trim52, Tmem186, Suclg1, Spag9, Sem1, Rraga, Rps27l, Rfk, Rab10, Pmm2, Os9, Ncln,
Maip1, Klhl5, Gabpa, Exosc4, Exoc3, Eif6, Cox7a2l, Atp5pf, Aggf1, Abhd2, 4930444P10Rik, Zfyve27, Zfp62, Zfp335, Wdr26, Vps54, Tsga10, Trpc4ap, Spata7, Pmpca, Entr1, Derl1, Dazap2, Cop1, Bsdc1,
Zfp407, Zdbf2, Twf1, Rasa1, Ppp2r2d, Papola, Ncapg, Med10, Mapk1ip1, Jpt1, Fbxo4, Efcab14, Cutc, Cox7c, Cox15, Coprs, Cog6, Bzw1, AI987944, Uqcrc1, Selenoo, Sec22a, Sass6, Nop58, Kdm1a
